Organism: Mus musculus
Source: Alliance of Genome Resources curated wild-type expression
Aspect: anatomical structure

Genes expressed here (3):
- Bmx (BMX non-receptor tyrosine kinase): (TS28, RNA in situ) PMID:9323053
- Ccn2 (cellular communication network factor 2): (TS26, RNA in situ) PMID:12712324
- Efnb2 (ephrin B2): (TS28, knock-in reporter) PMID:23649798

Further genes annotated to more specific terms (34):
Abhd2, Acvrl1, Aff1, Atoh8, Ccn5, Cd34, Cdh5, Dll4, Edn1, Egfl7, Emcn, Hey1, Jag1, Kdr, Mecom, Mir126a, Mmp17, Notch1, Notch4, Osmr, Pbx1, Pecam1, Plcg1, Plcg2, Ptprb,
Runx1, Sox17, Spn, Tab2, Tal1, Tec, Tek, Tmsb4x, Vwf

Structure: arterial system endothelium
Identifier: EMAPA:35145
Parent terms: is a blood vessel endothelium; part of arterial system
Child terms with annotated genes: artery endothelium (11); arteriole endothelium (1); dorsal aorta endothelium (28)
